Organism: Homo sapiens
Source: miEAA, GO Annotations mature

microRNAs (2):
hsa-miR-133a-3p, hsa-miR-1-3p

microRNA set: negative regulation of membrane repolarization during cardiac muscle cell action potential (GO:1905032)
